Organism: Canis lupus familiaris
Source: Gene Ontology annotations
Aspect: molecular function
Evidence codes: IEA electronic annotation

Genes annotated directly (1):
- C2CD2L (C2CD2 like): enables, IEA

GO term: insulin binding
Binding to insulin, a polypeptide hormone produced by the islets of Langerhans of the pancreas in mammals, and by the homologous organs of other organisms.
Identifier: GO:0043559
Parent terms: is a protein binding; is a peptide hormone binding
